Compound: KETOTIFEN FUMARATE
Species: Homo sapiens
Database: DSigDB
Evidence: text mining of abstracts

Genes named with it (2):
- DHX8 (DEAH-box helicase 8): PMID 23776699, 23075496, 20412793, 19895842, 21109747
- TPSD1 (tryptase delta 1): PMID 19682267, 20650926, 22069285, 20849876, 22173279, 23182915
